Organism: Gallus gallus
Source: Gene Ontology annotations
Aspect: biological process
Evidence codes: IEA electronic annotation

Genes annotated directly: involved in, IEA (8):
- ANKH (ANKH inorganic pyrophosphate transport regulator)
- CALHM1 (calcium homeostasis modulator 1)
- CALHM2 (calcium homeostasis modulator 2)
- CALHM3 (calcium homeostasis modulator 3)
- CALHM4 (calcium homeostasis modulator family member 4)
- CALHM6 (calcium homeostasis modulator family member 6)
- FAM26E (family with sequence similarity 26 member E)
- SLC17A9 (solute carrier family 17 member 9)

GO term: ATP export
The directed movement of ATP out of a cell or organelle.
Identifier: GO:1904669
Parent terms: is a ATP transport
